GO term: Shu complex
Species: Xenopus tropicalis
Database: Gene Ontology annotations
Description: A protein complex involved in error-free DNA post-replication repair (PRR). In Saccharomyces cerevisiae the complex contains Csm2p, Psy3p, Shu1p, and Shu2p.
Identifier: GO:0097196
Parent terms: is a protein-containing complex
Aspect: cellular component
Evidence codes: IBA biological aspect of ancestor

Genes annotated directly (2):
- swsap1 (SWIM-type zinc finger 7 associated protein 1): part of, IBA
- zswim7 (zinc finger, SWIM-type containing 7): part of, IBA
